GO term: carbonate dehydratase activity
Species: Pseudomonas aeruginosa PAO1
Database: Gene Ontology annotations
Description: Catalysis of the reaction: hydrogencarbonate + H+ = CO2 + H2O.
Identifier: GO:0004089
Synonyms: carbonic anhydrase activity
Parent terms: is a hydro-lyase activity
Aspect: molecular function
Evidence codes: IDA direct assay; IEA electronic annotation

Genes annotated directly (3):
- cynT (carbonic anhydrase): enables, IDA PMID:23728627; IEA
- PA0102 (carbonic anhydrase): enables, IDA PMID:23728627; IEA
- PA4676 (carbonic anhydrase): enables, IDA PMID:23728627; IEA
